Curated Gene Ontology annotations of one organism
Evidence codes: IDA direct assay; ISS sequence or structural similarity

BAT3 complex (cellular component, GO:0071818)
- ubl4a (Ubiquitin-like protein 4A): part of, ISS

Golgi apparatus (cellular component, GO:0005794)
- ARL1 (ADP-ribosylation factor-like protein 1): located in, ISS

axon (cellular component, GO:0030424)
- P02619 (Parvalbumin beta): located in, ISS (part of Purkinje cell; part of vestibulolateralis lobe)

axon terminus (cellular component, GO:0043679)
- P02619: located in, ISS (part of Purkinje cell)

cytoplasm (cellular component, GO:0005737)
- ncbp2 (Nuclear cap-binding protein subunit 2): located in, ISS
- ARL1: located in, ISS
- CRIP1 (Cysteine-rich protein 1): located in, ISS
- dnph1 (5-hydroxymethyl-dUMP N-hydrolase): located in, ISS
- tollip (Toll-interacting protein): located in, ISS

cytosol (cellular component, GO:0005829)
- ubl4a: located in, ISS

dendrite (cellular component, GO:0030425)
- P02619: located in, ISS (part of Purkinje cell; part of corpus cerebelli)

early endosome (cellular component, GO:0005769)
- tollip: located in, ISS

endosome (cellular component, GO:0005768)
- tollip: located in, ISS

extracellular region (cellular component, GO:0005576)
- H2AX (Histone H2A): located in, ISS

nucleus (cellular component, GO:0005634)
- ncbp2: located in, ISS
- dnph1: located in, ISS
- ubl4a: located in, ISS

trans-Golgi network (cellular component, GO:0005802)
- ARL1: located in, ISS

5-hydroxymethyl-dUMP N-hydrolase activity (molecular function, GO:0070694)
- dnph1: enables, ISS; enables, ISS (has input 5-hydroxymethyluridine-2'-deoxy-5'-phosphate(2-); has output 2-deoxy-D-ribofuranose 5-phosphate(2-); has output 5-hydroxymethyluracil)

GTP binding (molecular function, GO:0005525)
- ARL1: enables, ISS

GTPase activity (molecular function, GO:0003924)
- ARL1: enables, ISS

RNA 7-methylguanosine cap binding (molecular function, GO:0000340)
- ncbp2: enables, ISS

UFM1 conjugating enzyme activity (molecular function, GO:0061657)
- ufc1 (Ubiquitin-fold modifier-conjugating enzyme 1): enables, ISS

calcium ion binding (molecular function, GO:0005509)
- TNNC1 (Troponin C, slow skeletal and cardiac muscles): enables, ISS
- P02628 (Parvalbumin alpha): enables, IDA PMID:18260106

enzyme activator activity (molecular function, GO:0008047)
- ARL1: enables, ISS

mRNA binding (molecular function, GO:0003729)
- ncbp2: enables, ISS

membrane destabilizing activity (molecular function, GO:0140912)
- H2AX: enables, ISS

methylthioribulose 1-phosphate dehydratase activity (molecular function, GO:0046570)
- apip (Methylthioribulose-1-phosphate dehydratase): enables, ISS

peptide binding (molecular function, GO:0042277)
- CRIP1: enables, ISS

phospholipase D activator activity (molecular function, GO:1990583)
- ARL1: enables, ISS

snRNA binding (molecular function, GO:0017069)
- ncbp2: enables, ISS

transmembrane protein transporter activity (molecular function, GO:0008320)
- SC61G (Protein transport protein Sec61 subunit gamma): enables, ISS

zinc ion binding (molecular function, GO:0008270)
- apip: enables, ISS
- CRIP1: enables, ISS

Golgi organization (biological process, GO:0007030)
- ARL1: involved in, ISS

L-methionine cycle (biological process, GO:0033353)
- apip: involved in, ISS

RNA splicing (biological process, GO:0008380)
- ncbp2: involved in, ISS

cellular response to UV-B (biological process, GO:0071493)
- CRIP1: involved in, ISS

cellular response to antibiotic (biological process, GO:0071236)
- CRIP1: involved in, ISS

defense response to Gram-positive bacterium (biological process, GO:0050830)
- H2AX: involved in, ISS

innate immune response (biological process, GO:0045087)
- H2AX: involved in, ISS

intrinsic apoptotic signaling pathway in response to DNA damage (biological process, GO:0008630)
- CRIP1: involved in, ISS

mRNA cis splicing, via spliceosome (biological process, GO:0045292)
- ncbp2: involved in, ISS

nucleoside salvage (biological process, GO:0043174)
- dnph1: involved in, ISS

phosphorylation (biological process, GO:0016310)
- tollip: involved in, ISS

positive regulation of RNA export from nucleus (biological process, GO:0046833)
- ncbp2: involved in, ISS

protein localization to Golgi apparatus (biological process, GO:0034067)
- ARL1: involved in, ISS

protein targeting to ER (biological process, GO:0045047)
- SC61G: involved in, ISS

protein ufmylation (biological process, GO:0071569)
- ufc1: involved in, ISS

response to copper ion (biological process, GO:0046688)
- mt (Metallothionein): involved in, ISS (occurs in gill filament; occurs in gill lamella)

response to endoplasmic reticulum stress (biological process, GO:0034976)
- ufc1: involved in, ISS

response to zinc ion (biological process, GO:0010043)
- CRIP1: involved in, ISS

reticulophagy (biological process, GO:0061709)
- ufc1: involved in, ISS

retrograde transport, endosome to Golgi (biological process, GO:0042147)
- ARL1: involved in, ISS

skeletal muscle satellite cell migration (biological process, GO:1902766)
- RHOA (Transforming protein RhoA): involved in, ISS

snRNA export from nucleus (biological process, GO:0006408)
- ncbp2: involved in, ISS

tail-anchored membrane protein insertion into ER membrane (biological process, GO:0071816)
- ubl4a: involved in, ISS

toxin metabolic process (biological process, GO:0009404)
- ARL1: involved in, ISS

wound healing, spreading of cells (biological process, GO:0044319)
- RHOA: involved in, ISS

Organism: Esox lucius
